Organism: Homo sapiens
Source: Harmonizome dataset Sanger Dependency Map Cancer Cell Line Proteomics
Set type: cell line
Association: gene-cell line associations by differential expression of genes across cell lines
Measurement: protein expression by mass spectrometry

Higher abundance (99):
ACTA1, ACTBL2, ACTR2, ACTR3, ADPRH, AKR1A1, ARHGAP17, ARPC2, ARPC3, ASPM, ATIC, B2M, BID, BOLA1, BRD3, CASP1, CD40, CD58, CDC42BPA, CNOT6L, COPB1, COPB2, COPG1, COPZ1, CSK,
CTH, CYP24A1, DCPS, DCUN1D1, DIP2B, EBI3, EHD4, EIF2A, ESD, FAS, FDPS, FKBP5, FNBP1, GATM, GLRX, GMPPB, GMPS, GOT1, GPX4, HHLA2, HLA-DQA1, HLA-DQB1, HLA-G, IL4I1, IQGAP3,
ISOC1, LAP3, LYPLA1, MIR6812, NAGK, NFKB1, NFKB2, NIT2, NOTCH4, NT5DC1, PCBP3, PCNP, PIP4K2A, PLEK, PPM1D, PRRX1, PSAT1, PSMB10, PSMB8, PSMB9, PSME1, PSME2, PTPN6, PUS1, RAB21,
RAN, SCIN, SERPINA10, SERPINB6, SERPINB9, SH3RF1, SIRT2, SMAP2, STAT1, STK4, SWAP70, TAPBP, TEX2, TMSB4X, TNFAIP8, TRNT1, TXN, UBA5, UBE2N, UMPS, UNC119, USP15, VASP, ZKSCAN2

Lower abundance (99):
ABCC6, AGAP3, AK1, AK9, ARL6IP6, ASB7, ATP6AP2, ATP7A, BCORL1, CBX4, CD300E, CDK5, CLDN1, CLPB, CST3, CTSA, CTSB, CUX1, DDX3X, DYNC2H1, EEF2K, EXD2, FCHO1, GAN, GEMIN6,
GLA, GPAA1, GRAMD1A, HACD3, HEBP1, HEXIM1, ISCA1, ITGB1, KIF23, KRI1, LCLAT1, LIMCH1, LIN7C, LOC105373961, LRP1, LRRC1, LVRN, MAK16, MAP7D3, MED13, MPP1, MTCH1, N4BP1, NMNAT1, NSF,
NUDT16L1, NXF1, PAM, PI4K2A, PICALM, PIGT, PKP4, PNPLA8, POLG, PRCP, PTTG1IP, RAB13, RALB, RAP1GDS1, RBM28, RCOR1, RNF169, RPAP2, RTN4IP1, SARDH, SBF1, SIGMAR1, SIRT1, SLC25A22, SLC30A1,
SLC35F6, SPR, SSBP1, SSNA1, STIM2, STUB1, SUDS3, SURF4, SYNE1, TAF4, TAOK1, TFAP4, TFB2M, TIMM23, TLE4, TMTC3, TOR1B, TRAF2, UHRF2, USP37, USP42, VCPIP1, WDR55, WIZ

Set: RF-48
cell line derived from stomach (Catalogue of Somatic Mutations In Cancer)
Link: https://cellmodelpassports.sanger.ac.uk/passports/SIDM01092
